proton-transporting ATP synthase complex
Rattus norvegicus, Gene Ontology annotations

A proton-transporting two-sector ATPase complex that catalyzes the phosphorylation of ADP to ATP during oxidative phosphorylation. The complex comprises a membrane sector (F0) that carries out proton transport and a cytoplasmic compartment sector (F1) that catalyzes ATP synthesis by a rotational mechanism; the extramembrane sector (containing 3 a and 3 b subunits) is connected via the d-subunit to the membrane sector by several smaller subunits. Within this complex, the g and e subunits and the 9-12 c subunits rotate by consecutive 120 degree angles and perform parts of ATP synthesis. This movement is driven by the hydrogen ion electrochemical potential gradient.

Identifier: GO:0045259
Synonyms: F1-F0 complex; hydrogen-translocating F-type ATPase complex; hydrogen-transporting ATP synthase complex
Parent terms: is a proton-transporting two-sector ATPase complex; is a cation channel complex; is a respiratory chain complex; is a catalytic complex
Aspect: cellular component
Evidence codes: IBA biological aspect of ancestor; IDA direct assay; IEA electronic annotation; ISO sequence orthology; ISS sequence or structural similarity

Genes annotated directly (17):
- Atp5f1a (ATP synthase F1 subunit alpha): part of, IDA PMID:10887193; IDA PMID:17575325; IDA PMID:1834656; IDA PMID:2894844; 3 more
- Atp5f1b (ATP synthase F1 subunit beta): part of, IDA PMID:10887193; IDA PMID:17575325; IDA PMID:1834656; IDA PMID:2894844; 3 more
- Atp5f1c (ATP synthase F1 subunit gamma): part of, IDA PMID:10887193; IDA PMID:17575325; IDA PMID:2894844; IEA; 1 more
- Atp5f1d (ATP synthase F1 subunit delta): part of, IDA PMID:10887193; IDA PMID:17575325; IDA PMID:2894844; IDA PMID:9578578; 3 more
- Atp5f1e (ATP synthase F1 subunit epsilon): part of, IDA PMID:10887193; IDA PMID:17575325; IDA PMID:2894844; IEA; 1 more
- Atp5mc1 (ATP synthase membrane subunit c locus 1): part of, IDA PMID:17575325; IEA; IBA
- Atp5me (ATP synthase membrane subunit e): part of, IDA PMID:10887193; IDA PMID:17575325; IBA; IEA; 1 more
- Atp5mf (ATP synthase membrane subunit f): part of, IDA PMID:10887193; IDA PMID:17575325; IBA; ISO
- Atp5mg (ATP synthase membrane subunit G): part of, IDA PMID:10887193; IDA PMID:17575325; IBA; ISO
- Atp5mj (ATP synthase membrane subunit j): part of, IDA PMID:17575325; IBA
- Atp5mk (ATP synthase membrane subunit K): part of, IDA PMID:17570365; IDA PMID:17575325; IBA; ISO
- Atp5pb (ATP synthase peripheral stalk-membrane subunit b): part of, IDA PMID:10887193; IDA PMID:17575325; IBA; IEA; 1 more
- Atp5pd (ATP synthase peripheral stalk subunit d): part of, IDA PMID:10887193; IDA PMID:17575325; IDA PMID:7509337; IEA; 2 more
- Atp5pf (ATP synthase peripheral stalk subunit F6): part of, IDA PMID:10887193; IDA PMID:17575325; IEA; IBA; 1 more
- Atp5po (ATP synthase peripheral stalk subunit OSCP): part of, IDA PMID:10887193; IDA PMID:17575325; IEA; ISO
- mt-Atp6 (ATP synthase 6, mitochondrial): part of, IEA; ISS; IBA; ISO
- mt-Atp8 (ATP synthase 8, mitochondrial): part of, IDA PMID:17575325; IEA; IBA; ISO

Genes annotated directly: part of, IEA; IBA (4):
Atp5mc3, Atp5mc2, Atp5mc2l1, ENSRNOG00000066253

Genes annotated directly: part of, IEA (4):
- LOC100361879 (ATP synthase subunit epsilon, mitochondrial-like)
- Taf3 (TATA-box binding protein associated factor 3)
- Atp5mc2l2 (ATP synthase membrane subunit c locus 2 like 2)
- Atp5mc1l1 (ATP synthase membrane subunit c locus 1 like 1)
